# Human immunodeficiency virus 2 full_polyprotein 1..1550 (gene: gag-pol)

Organism: Homo sapiens
Source: Enrichr library Virus-Host PPI P-HIPSTer 2020
Set type: human proteins that interact, or are predicted to interact, with a virus or viral protein
Resource: http://phipster.org/

Genes (237):
FBXO11 UQCR11 STMN4 SOX15 YWHAQ MACF1 PPIC CHRFAM7A TARS1 ZFP69 ERVK-11 MAG TCERG1 GAB1 SRPK2 TNNI2 RIMBP3 EEF2K FER GIN1 RIMBP3B CDK2 PSMD4 CD4 STAC2
STAT3 DDI1 ARFIP2 GMIP CALM1 SCAF8 RAD23B ERVK-10 ERN2 HSP90AB1 SNRPE HLA-C CWC27 SEC23A PAICS SNRPF SUMO2 EPRS1 SKIL PLS3 MSN APC LILRB2 KRABD2 NRIP2
CD7 GSK3B Q6P2N6 HLA-B NYNRIN RNF17 GAB4 TRIM41 ENAH IL12B PIK3AP1 EFS ERVK-25 BIN2 VPREB3 ITGA4 CAPN2 ERVK-24 PPIA UBD APP RANBP2 RFC2 PPIF VCP
SIRPB2 SUMO1 CYLD HERV-K104 SPTAN1 SIRT1 PPID WASF1 BAG3 SCAND3 ADRB2 FOXO1 ERVK-9 SYNJ2 GRB2 NKTR STAT1 PPIB YWHAB SYNCRIP SCN3B PSMD1 HAPLN2 PSIP1 LILRB1
TTN VARS1 GBP2 FN1 SH3GLB1 ARHGEF37 SFN GRAPL IGSF3 NPM1 KMT2B SOX6 ZFYVE19 VSTM2B TRGV3 HDAC1 ACTN1 PDE4D DHX9 VSTM4 GPA33 PXN SRC ASPRV1 SQSTM1
ESR1 MPZL1 DIAPH1 PSME1 HSP90AA1 NDUFA9 YWHAZ CAND1 PSME3 HSPA5 CUL4B ERVK-18 ATP5F1B MDM2 HSPA8 FMNL1 CUL1 CD244 YWHAG ARHGEF4 YWHAE RTL1 HGS SCAF4 CUL3
PKM B2M BMPR1B PFAS CD8B SIRPA PPIL3 SHANK3 PAX3 ATM GRK2 CHRNA7 SCN2B CD79B SNRPD1 CD2 PPIG SIRPB1 SF3B2 EZR ABI3 CRNKL1 SMAD3 KIR3DS1 PPIL6
PPIL2 IGSF9 OCLN CTLA4 MMS19 NCOR1 DAAM1 GPR148 BRCA1 PILRB CSNK2A1 PPIAL4D FNBP1L EP300 CD8A MAFG GOLGA4 NEDD4L CD101 VCAM1 FASLG AHCY PPIH SRRM1 STAMBP
NMT1 UBC EVL TP53 SH3GL2 TSG101 HERVK_113 STK3 YWHAH CBL ERVK-7 IGSF8 PPIAL4A MPZL3 PPIE ERVK-21 ARHGEF11 CD2AP TRIB3 YLPM1 HSPA4 ELAVL1 KPNA2 ARRB2 CTNNB1
ILK ERVK-6 TNPO1 SNRNP200 CTSD TRBV12-3 EGFR GAB2 GAB3 MXRA8 ERVK-19 ERVK-8
